# 20194811-SuppTable1

Organism: Homo sapiens
Source: Harmonizome dataset GeneSigDB Published Gene Signatures
Set type: PubMedID
Association: gene-PubMedID associations by PubMedID of publication reporting gene signature
Measurement: association by data aggregation

Genes (108):
- FMNL1 (formin like 1)
- SOX5 (SRY-box transcription factor 5)
- PLD3 (phospholipase D family member 3)
- TNFAIP2 (TNF alpha induced protein 2)
- IRF8 (interferon regulatory factor 8)
- E2F3 (E2F transcription factor 3)
- DPY19L2P1 (DPY19L2 pseudogene 1)
- ZNF507 (zinc finger protein 507)
- GRK6 (G protein-coupled receptor kinase 6)
- MKI67 (marker of proliferation Ki-67)
- FYB1 (FYN binding protein 1)
- KCNAB2 (potassium voltage-gated channel subfamily A regulatory beta subunit 2)
- SYK (spleen associated tyrosine kinase)
- CXCL16 (C-X-C motif chemokine ligand 16)
- LY96 (lymphocyte antigen 96)
- NCF1 (neutrophil cytosolic factor 1)
- TNF (tumor necrosis factor)
- EGR2 (early growth response 2)
- G6PD (glucose-6-phosphate dehydrogenase)
- SLC15A3 (solute carrier family 15 member 3)
- RNASE6 (ribonuclease A family member 6)
- PLK3 (polo like kinase 3)
- MCM5 (minichromosome maintenance complex component 5)
- PTPN6 (protein tyrosine phosphatase non-receptor type 6)
- MTHFD2 (methylenetetrahydrofolate dehydrogenase (NADP+ dependent) 2, methenyltetrahydrofolate cyclohydrolase)
- IFITM1 (interferon induced transmembrane protein 1)
- PIK3CD (phosphatidylinositol-4,5-bisphosphate 3-kinase catalytic subunit delta)
- CYBC1 (cytochrome b-245 chaperone 1)
- CALHM6 (calcium homeostasis modulator family member 6)
- PRR11 (proline rich 11)
- NFAM1 (NFAT activating protein with ITAM motif 1)
- IL1R2 (interleukin 1 receptor type 2)
- MYO1F (myosin IF)
- ATOSB (atos homolog B)
- ZDHHC18 (zDHHC palmitoyltransferase 18)
- TCIRG1 (T cell immune regulator 1, ATPase H+ transporting V0 subunit a3)
- GPR132 (G protein-coupled receptor 132)
- PTAFR (platelet activating factor receptor)
- SLC2A6 (solute carrier family 2 member 6)
- AMPD2 (adenosine monophosphate deaminase 2)
- FGD2 (FYVE, RhoGEF and PH domain containing 2)
- CTSZ (cathepsin Z)
- H3C2 (H3 clustered histone 2)
- LSP1 (lymphocyte specific protein 1)
- OR2A7 (olfactory receptor family 2 subfamily A member 7)
- DOK1 (docking protein 1)
- TBC1D9 (TBC1 domain family member 9)
- ANPEP (alanyl aminopeptidase, membrane)
- RHOG (ras homolog family member G)
- PRKAB2 (protein kinase AMP-activated non-catalytic subunit beta 2)
- ETHE1 (ETHE1 persulfide dioxygenase)
- STAT5A (signal transducer and activator of transcription 5A)
- MGAT1 (alpha-1,3-mannosyl-glycoprotein 2-beta-N-acetylglucosaminyltransferase)
- PI4K2A (phosphatidylinositol 4-kinase type 2 alpha)
- HLA-DRB9 (major histocompatibility complex, class II, DR beta 9 (pseudogene))
- TAP1 (transporter 1, ATP binding cassette subfamily B member)
- ASPHD2 (aspartate beta-hydroxylase domain containing 2)
- CYSLTR2 (cysteinyl leukotriene receptor 2)
- TAGAP (T cell activation RhoGTPase activating protein)
- CCM2 (CCM2 scaffold protein)
- OAS3 (2'-5'-oligoadenylate synthetase 3)
- IL12RB1 (interleukin 12 receptor subunit beta 1)
- MTURN (maturin, neural progenitor differentiation regulator homolog)
- WAS (WASP actin nucleation promoting factor)
- AHI1 (Abelson helper integration site 1)
- SPI1 (Spi-1 proto-oncogene)
- MYD88 (MYD88 innate immune signal transduction adaptor)
- SOCS3 (suppressor of cytokine signaling 3)
- PYCARD (PYD and CARD domain containing)
- JAK3 (Janus kinase 3)
- CSF1R (colony stimulating factor 1 receptor)
- AKIRIN2 (akirin 2)
- CDC42BPA (CDC42 binding protein kinase alpha)
- HCLS1 (hematopoietic cell-specific Lyn substrate 1)
- NFE2L3 (NFE2 like bZIP transcription factor 3)
- FAM111B (FAM111 trypsin like peptidase B)
- KCTD5 (potassium channel tetramerization domain containing 5)
- GPR18 (G protein-coupled receptor 18)
- SECTM1 (secreted and transmembrane 1)
- PILRA (paired immunoglobin like type 2 receptor alpha)
- GPR68 (G protein-coupled receptor 68)
- ICAM3 (intercellular adhesion molecule 3)
- COTL1 (coactosin like F-actin binding protein 1)
- FERMT3 (FERM domain containing kindlin 3)
- XCL1 (X-C motif chemokine ligand 1)
- RHBDF2 (rhomboid 5 homolog 2)
- ACP2 (acid phosphatase 2, lysosomal)
- STK17B (serine/threonine kinase 17b)
- MAN2B1 (mannosidase alpha class 2B member 1)
- PIM1 (Pim-1 proto-oncogene, serine/threonine kinase)
- CXCL2 (C-X-C motif chemokine ligand 2)
- NCF4 (neutrophil cytosolic factor 4)
- TTLL7 (tubulin tyrosine ligase like 7)
- SERPINE1 (serpin family E member 1)
- HMOX1 (heme oxygenase 1)
- LGALS9 (galectin 9)
- CMTM7 (CKLF like MARVEL transmembrane domain containing 7)
- ADHFE1 (alcohol dehydrogenase iron containing 1)
- SNX20 (sorting nexin 20)
- TTYH3 (tweety family member 3)
- MAD2L2 (mitotic arrest deficient 2 like 2)
- C5AR1 (complement C5a receptor 1)
- MAGEA5P (MAGE family member A5, pseudogene)
- MMP25 (matrix metallopeptidase 25)
- SRXN1 (sulfiredoxin 1)
- CSK (C-terminal Src kinase)
- JPT1 (Jupiter microtubule associated homolog 1)
- PLBD2 (phospholipase B domain containing 2)

Study: PMID:20194811
Link: http://genesigdb.org/genesigdb/signaturedetail.jsp?signatureId=20194811-SuppTable1
